Cyclin-dependent Protein Serine/Threonine Kinase Activator Activity (GO:0061575)
Homo sapiens, Enrichr library GO Molecular Function 2026

Set type: genes annotated to a Gene Ontology molecular function
Resource: http://www.geneontology.org/

Genes (14):
CCNB1, CCND1, CCND2, CCND3, CCNK, CCNT1, CCNT2, CCNY, CCNYL1, CCNYL1B, CDK5R1, CDK5R2, CKS1B, CKS2
